Secretory cells, Lung
Homo sapiens, singleCellBase

Papers: Direct Exposure to SARS-CoV-2 and Cigarette Smoke Increases Infection Severity and Alters the Stem Cell-Derived Airway Repair Response
Tissue: Lung

Markers, PMID 33259798 (1):
- MUC5B (mucin 5B, oligomeric mucus/gel-forming)
